positive regulation of piRNA transcription
Drosophila melanogaster, Gene Ontology annotations

Any process that increases the frequency, rate or extent of the synthesis of piRNA.

Identifier: GO:0140543
Parent terms: is a positive regulation of DNA-templated transcription; is a regulation of piRNA transcription
Regulates: positively regulates piRNA transcription
Aspect: biological process
Evidence codes: IDA direct assay; IMP mutant phenotype

Genes annotated directly (8):
- kipf (kipferl): involved in, IMP PMID:36193674
- Jasper (JIL-1 anchoring and stabilizing protein): involved in, IMP PMID:40089621
- del (deadlock): involved in, IMP PMID:23665227
- Hel25E (Helicase at 25E): involved in, IMP (occurs in nucleus) PMID:23141543
- cuff (cutoff): involved in, IMP PMID:21952049; IMP PMID:28420675
- enok (enoki mushroom): involved in, IMP PMID:33524038
- moon (moonshiner): involved in, IMP PMID:28847004
- rhi (rhino): involved in, IDA PMID:19732946; IMP PMID:28457744; IMP PMID:28847004; IMP PMID:36193674
